# End piece (subcellular location)

Organism: Homo sapiens
Source: Human Protein Atlas

Genes (195):
AAAS, ACADS, AGBL2, AK8, AKT1, ALMS1, ARL13B, ARMS2, ART3, ATP2A2, ATP5F1A, ATP5PF, ATP6V0A2, B9D1, BAD, BEST2, BOLL, BRAF, BSG, C16orf78, CAMK2A, CAMK2B, CAMK2D, CAMK2G, CAPN11,
CATSPER2, CATSPERE, CBL, CBY2, CCDC34, CCDC66, CCT8, CDK20, CEP350, CFAP119, CFAP251, CFAP276, CFAP45, CFAP70, CFAP96, CFAP99, CIMAP1A, CIMIP2A, CNGA3, CSNK1D, CTXN3, CXorf66, DAW1, DBNDD1, DCDC2C,
DCTN2, DDB1, DIABLO, DNAH17, DNAH2, DNAH9, DNAI1, DNAJB13, DNAJC5, DNAL1, DNALI1, DRC10, DRC3, DRC4, DYDC1, DYNC1I2, DYNC1LI2, EFHC1, EGFR, ENSG00000198211, ENSG00000267740, ENSG00000271254, ENSG00000286185, FLAD1, FSCB,
GLG1, GNAT1, GPIHBP1, H1-7, HAUS1, HPRT1, HSPA5, HUWE1, IFT20, IFT22, IFT25, IFT43, IFT88, IMMP2L, IMPG1, IPO8, IQUB, ITGB6, ITPR2, KCTD16, KIF11, KIF14, KIF1B, KIF2B, KIF5B,
KRT31, KRT33A, KRT33B, KRT34, LANCL1, LCA5L, LDHC, LNPK, LRPPRC, LYZL4, MAK, MAP2K2, MAPT, MARS1, MDM2, MLF1, MNS1, MOK, MT-CO1, NBPF1, NBPF10, NBPF11, NBPF12, NBPF14, NBPF15,
NBPF19, NBPF20, NBPF26, NBPF8, NBPF9, NDRG1, NDUFA11, NDUFA6, NDUFA8, NSF, NUBP1, ODAD2, ODAD4, OFD1, P3R3URF-PIK3R3, PACRG, PGK1, PGK2, PIK3R3, PLCB4, PPP1CA, PPP4R1, PRKCZ, PROM2, PSD3,
PSMA6, RAB11FIP5, RBM5, RGS9BP, RIBC2, RNPEP, ROPN1L, RP2, RPGR, RSPH9, SAXO1, SAXO4, SAXO5, SLC8A3, SPACA7, SPACA9, SPAG6, SPAG8, SPMIP9, SRPK2, SUGT1, TEKT3, TEKT4, TSSK1B, TTC21B,
TTLL6, TTLL9, TUBB, TUBB1, TUBB2A, TUBB2B, TUBB3, TUBB4A, TUBB4B, TUBB6, TUBB8, TUBB8B, UNC119B, USH2A, VARS1, VCAN, VPS37A, VPS50, WBP11, WDR11
